# Doxepin

Organism: Homo sapiens
Source: Enrichr library MAGMA Drugs and Diseases
Set type: genes mapped to variants associated with a trait
Resource: https://github.com/nybell/drugsets/tree/main/DATA/GENESETS

Genes (18):
- HTR2B (5-hydroxytryptamine receptor 2B)
- HRH1 (histamine receptor H1)
- HTR2C (5-hydroxytryptamine receptor 2C)
- CHRM2 (cholinergic receptor muscarinic 2)
- CYP3A4 (cytochrome P450 family 3 subfamily A member 4)
- CYP2C19 (cytochrome P450 family 2 subfamily C member 19)
- SLC6A4 (solute carrier family 6 member 4)
- SLC6A2 (solute carrier family 6 member 2)
- CYP1A2 (cytochrome P450 family 1 subfamily A member 2)
- CHRM4 (cholinergic receptor muscarinic 4)
- CHRM1 (cholinergic receptor muscarinic 1)
- HTR2A (5-hydroxytryptamine receptor 2A)
- CHRM5 (cholinergic receptor muscarinic 5)
- CYP2D6 (cytochrome P450 family 2 subfamily D member 6 (gene/pseudogene))
- CYP2C9 (cytochrome P450 family 2 subfamily C member 9)
- CHRM3 (cholinergic receptor muscarinic 3)
- KCNH2 (potassium voltage-gated channel subfamily H member 2)
- HRH2 (histamine receptor H2)
